Organism: Mus musculus
Source: DoRothEA, low-confidence levels D and E
Confidence scale: A (highest, curated) to E (lowest, predicted from motifs or co-expression)

Confidence E, positive mode of regulation (714):
Inpp5e, Pqbp1, Ankrd13d, Unc119, Spin2d, Uckl1, Ppp2r5b, Rnf215, Zdhhc8, Lsm4, Ddx56, Etv2, Ucn, Thop1, Adck1, Mmp23, Arap1, Nme4, Tmem81, Cox14, Gadd45gip1, Naa60, Trmt1, Tmem205, Mef2b,
Flt3l, Zfp688, Uxt, Aopep, Ccdc102a, Trmt112, Mrpl54, Miip, Prr14, Ccdc61, Sac3d1, Nat14, Nutf2-ps1, Xylt2, Nomo1, Sigmar1, Map2k7, Sipa1, Ercc1, Cops6, Tnfsf12, Ranbp1, H2bc14, Tnfrsf25, Sars2,
Rnaseh2c, Arl6ip4, Zmat5, Hdac10, Ube2j2, Anapc7, Gps1, Spag8, Il13ra1, Ggt7, Taf10, Ogg1, Mrpl27, Vps28, Mrpl43, Sec63, Colgalt1, Gfer, Ptrhd1, Sox12, Cdk11b, Spag7, Rad9a, Ankrd13b, Npdc1,
Pomgnt1, Hax1, 1700102P08Rik, Ager, Nab2, Adck5, Rnf220, Tmem106c, Zfp78, Spout1, Hspa1b, C030006K11Rik, Tmem39b, Tmem134, Gpr108, Pdcd7, Tjap1, Banp, Mrpl41, Fgf17, Yjefn3, Hes6, Cisd3, Zfp358, Mrpl55,
Rabac1, Trim27, Naa38, Selenow, Irf7, Mlst8, Lin7b, Ccdc159, Commd7, Ddb1, Hspa1a, Coprs, Fdx2, Btbd6, Ncaph2, Slc25a39, Dmpk, Fhip2b, Bad, Abhd14a, Nprl3, Scnm1, Grcc10, Guk1, P3h1,
Rex1bd, Slc4a2, Serpinb6a, Cxxc1, Dgkz, Kxd1, Tecr, Ciao3, Spin2g, Fam167b, Uqcc1, Naaladl1, Sgta, Slc27a1, Vps37d, Hexd, Flot1, Fkbp8, Nthl1, Ccdc167, Spr, Rps19bp1, Gphn, Adat3, Ssty2,
Dtx3, Stk32c, Atg4b, Cltc, Josd2, Mapre3, Hsf4, Catsperh, Fbxl12, Hook2, Ring1, Thyn1, Rpl24, Pcbd1, Rnf166, Tcap, Spin2f, Rita1, Trpt1, Git1, Gemin7, Lsm2, Dus1l, Ctbp1, Pin1,
Pagr1a, Bcl7c, Drd4, Syce1l, Akt2, Lysmd2, Pdzd4, Slc12a9, Rfxank, Stk24, Mettl26, 2310033P09Rik, Rabl6, Slc26a6, Coa8, Ubald1, Trim16, Izumo4, Ocel1, Eva1b, Adissp, Mib2, Nr2f6, Usf2, Lztr1,
Ptch2, Ift172, Ppp1r16a, Pmf1, Smdt1, Zfp523, Tfpt, Abcb6, Sigirr, Pcbp4, Endov, Eif3g, Trappc2l, Prkdc, Ost4, Plekhj1, Capn10, Antkmt, Mast2, Rcc1l, Yju2b, Gns, Rabggta, Atraid, Ndufs6,
Uqcc3, Prmt1, Pole4, Zfp719, Ecsit, Nutf2, Cwc15, Atp5f1d, Gdi1, Plpp7, Ercc3, Mrpl38, Tatdn2, Polr2i, Zfp637, Rps16, Psmc1, Llgl1, Ccdc24, Oaz1, Ndufb2, Bax, Sh3glb2, Ankle1, Fbxw4,
P3h3, Vegfb, Rccd1, Isy1, Ndufa13, Ssna1, Ssbp4, Rps19, Ubac1, Rsad1, Dgat1, Isoc2a, Mpv17, Parp10, Rbm6, Gjc2, Higd2a, Ndufs7, Klc1, Ptdss2, Rpp21, Parp16, Kat2a, Anks3, Tmem94,
Snrpd2, Oaz2, Arsa, Dmac2, Fkbp3, Rpl8, Tmem203, Slc46a1, Recql4, Msrb2, Rbm10, Gas2l1, Slc27a5, Cdk10, Sptlc1, Ndufb11b, Cops9, Pop5, Tsr3, Mrps15, Atxn7l2, Taz, Deaf1, Ranbp3, Pyroxd2,
Fam89b, Smg9, Mtln, Asic3, Mrpl11, Rfng, Sat2, Gpx4, Zfp141, Dxo, Pnpla6, Ccdc28b, Usp32, U2af2, Tars3, Chchd1, Smo, Wdr83os, Chkb, Cby1, Acd, Cuedc2, Serp2, Ankrd39, Hmg20b,
Higd1b, Ndufa3, Stard10, Elp6, Dgcr6, Mta1, 1110065P20Rik, Tmem234, Ints11, Ano8, Iqgap1, Mrps34, Pdcd5, Ift20, Ifi27, E2f5, Fastk, Mtrfr, Cdc34, Dut, Dpp7, Bglap, Zswim7, E2f4, Pmvk,
Mrpl23, Serpinb6b, Fbxl6, Atpaf2, Myg1, Serpinb6e, Ddah2, Csnk1a1, Pagr1b, Tbcb, Slc31a2, Yif1b, Uqcc2, Isoc2b, Ptov1, Tax1bp1, Nosip, Hikeshi, Mbd3, Card19, Stard3, Ccdc106, Lonp1, 5031439G07Rik, Pcid2,
Tarbp2, L3mbtl2, Isyna1, Exosc1, Aspscr1, Zfp13, Rabep2, Cox17, Sergef, Btbd2, Prpf31, Plxna3, Zfp692, Ptpn11, Pcgf1, Serpinb6c, Rce1, Fbxw5, Lyg1, Eci1, Elof1, Xrcc5, Ak1, Rnf167, Stk36,
Ogfr, Lage3, Lrsam1, 6820408C15Rik, Gmppa, Lime1, Ndufb7, Kifc2, Hras, Aip, Rcn3, Maf1, Scx, Ndufa11, Tmem161a, Snrnp25, Ndufs1, Psma2, Elp5, Map1lc3a, Ndufb8, Uros, Pin1rt1, Micos10, Slx9,
Pard6a, Serf2, Phkg2, Gamt, Trappc5, Pias4, Shfl, Fntb, Rps15, Acadvl, Dnajb2, Bglap2, Ciao2b, Polr2h, 2300009A05Rik, Nt5m, Mamdc4, Tmem221, Ajm1, Cenpt, Gnptg, Polr2j, Cdpf1, Pacs2, Mier2,
Xkr8, Bacc1, Sprn, Tmub1, Narf, Mpnd, Tsen54, Mrgbp, Arl2, D8Ertd738e, Mrps24, Itgae, Bglap3, Haghl, Mcrip2, Rhbdl1, Crocc, Qtrt1, Ppp1r3f, Rpl35, Pkn1, P4htm, Lamtor4, Ccs, Ndufb11,
Mospd3, Stx1a, Mrpl57, Kctd17, Phpt1, Zfp341, Cfap410, Hsd3b7, Tbc1d14, Ift43, Slc25a11, Cdc34b, Use1, Immp1l, Zfp768, Cnpy4, Mrpl12, Inafm1, Lamtor2, B020011L13Rik, Zbtb17, Ndufb4, Plekhn1, Zdhhc18, Haus8,
Tradd, Ppp1r37, Trir, Tada3, Nubp2, Irf3, Nol12, Mzf1, Dvl1, Sirt2, Nckap5l, Irf4, Ctdnep1, Aptx, Tcirg1, Tmem219, Mrps26, Rad52, Dph7, Rusc1, Spindoc, Arfrp1, Ints1, Slc75a1, Mypop,
Acap3, Ubxn6, Kptn, Thap3, Dcps, Fam174c, Zfand2b, Fkbp2, Arfgef2, 9930012K11Rik, Fam3a, Cfap298, Eif3a, Entr1, Sharpin, Mrpl18, Ddx51, Tro, Tmem54, Abcb8, Rbck1, Chchd6, Dazap1, Nenf, Ncoa4,
Spin2e, Rnf208, Hsf1, Znrf1, Tpra1, Mzt2, Tbkbp1, Gnrh1, Itgb1bp1, Aaas, Rpl13, Map3k10, Tmem86b, Rassf1, Tmem256, Mrpl53, Mlf2, Galt, Cdk18, Mutyh, Lrrc45, Zmynd19, Nme3, Mrps6, Lrrc14,
Sema3b, Entpd6, Zscan26, Ccm2, Hcfc1r1, Bloc1s1, Emc9, Macrod1, Uqcr11, Sugp1, Nat9, Gpr137, Mrpl48, Snrpa, Metrn, Map2k2, Naa10, Pced1a, Pex6, Klc2, Cc2d1a, Dhrs4, Usp21, Lpcat3, Taf6l,
Phf1, Prr5, Psmg3, Cibar1, Htra2, Brf1, Luc7l, Cul3, Zfp575, Krabd3, Tm9sf2, Trp53i13, Med11, Cep131, Slc35e2, Clec11a, Tmem223, Cdk5rap3, Aup1, Map4k2, Pih1d1, Gtpbp6, Ankrd54, Lrrc75a, Eef1d,
Zfp386, Vkorc1, Cracr2b, Ndufs8, Gsdmd, Lamb2, Smg5, Creld1, Abhd17a, Naxe, Tbc1d24, Adam33, Aplp2, Paxx, Ift46, Dtymk, Wdr13, Pelp1, Enkd1, Cyhr1, Gps2, Mettl21a, Usp35, Mcrip1, Cuta,
Fbf1, Ssty1, Mus81, Stk25, Brat1, Tapbp, Ccdc124, Donson, Mrpl52, Spaca6, Mpg, Gck, Lmf2, Znhit1, Ppp1r12c, Bricd5, Rogdi, Rangrf, Cnot3, Ankrd37, St3gal3, Lsm10, Aldh16a1, Fam193b, Mrpl34,
Cnot1, Ppp1r14b, Serpinb6d, Hdac6, Tle5, Cops7b, Dnajc4, Ndufaf8, Sgsm3, Zglp1, Clasrp, Zfyve19, Babam1, Ppp2r2d, Banf1, Nt5c, Atp5if1, Ilkap, Ankrd10, Timm44, Nprl2, Rab24, Gtf3c5, Cars2, Csnk2b,
Edf1, Jtb, Zfp414, Agap3, Thoc6, Ldlrap1, Grhpr, Lsm7, Rpl18, Zfp524, Zfp428, Czib, Lemd2, Ddrgk1

Transcription factor: Zfp511 (zinc finger protein 511)
